# hyp6

Organism: Caenorhabditis elegans
Source: WormBase anatomy annotations

Cylindrical hypodermal syncytium in head

Genes expressed here (54):
- hbl-1 (C2H2-type domain-containing protein;Hunchback-like protein): WBPaper00003392
- rncs-1 (ncRNA): WBPaper00032126
- cdc-42 (Cell division control protein 42 homolog): WBPaper00053971
- cuc-1 (Copper transport protein ATOX1): WBPaper00003292
- mlt-7 (Peroxidase mlt-7 light chain): WBPaper00033104
- smf-3 (NRAMP-like transporter smf-3): WBPaper00035485
- lon-3 (Cuticle collagen lon-3): WBPaper00005272 | enriched, WBPaper00065841
- btbd-10 (BTB domain-containing protein): WBPaper00005281
- lrp-1 (Low-density lipoprotein receptor-related protein): WBPaper00003399
- egl-44 (TEA domain-containing protein;Transcription enhancer factor-like protein egl-44): WBPaper00004624
- clh-1 (CBS domain-containing protein): WBPaper00004423
- wrt-4 (Warthog protein 4 N-product): WBPaper00003717 | enriched, WBPaper00065841
- eff-1 (Protein kinase domain-containing protein): WBPaper00005122; WBPaper00049194 | enriched, WBPaper00061340
- sma-1 (Spectrin beta chain): enriched, WBPaper00061340 | uncertain, WBPaper00027076
- mlt-8 (uncharacterized protein): WBPaper00026763 | enriched, WBPaper00061340; WBPaper00065841
- sma-6 (Serine/threonine-protein kinase receptor sma-6): WBPaper00005021
- olrn-1 (G_PROTEIN_RECEP_F1_2 domain-containing protein): uncertain, WBPaper00031175
- lin-29 (C2H2-type domain-containing protein;Zinc finger transcription factor lin-29): WBPaper00002521
- mec-8 (RRM domain-containing protein): enriched, WBPaper00061340 | uncertain, WBPaper00005568
- pps-1 (Sulfate adenylyltransferase): WBPaper00027123
- glb-1 (Globin-like protein): uncertain, WBPaper00032254
- nrf-6 (Nose resistant to fluoxetine protein 6): enriched, WBPaper00061340 | uncertain, WBPaper00003655
- hpl-1 (Chromobox protein homolog hpl-1): WBPaper00028349
- kin-15 (Receptor-like tyrosine-protein kinase kin-15;receptor protein-tyrosine kinase): WBPaper00001825
- pnc-1 (nicotinamidase): WBPaper00045161
- alr-1 (Homeobox ARX homolog alr-1): WBPaper00026656
- nas-37 (Zinc metalloproteinase nas-37): WBPaper00024242
- uba-1 (E1 ubiquitin-activating enzyme): uncertain, WBPaper00027076
- qua-1 (Protein qua-1): WBPaper00026763; WBPaper00027129 | enriched, WBPaper00065841
- ceh-32 (Homeobox protein ceh-32): partial, WBPaper00004825
- cut-6 (Cuticlin-6): WBPaper00006072
- vha-17 (V-type proton ATPase subunit e): WBPaper00026591
- ccr-4 (poly(A)-specific ribonuclease): uncertain, WBPaper00027076
- wrt-1 (Warthog protein 1 N-product): WBPaper00003717
- pax-3 (Paired box protein 3 homolog): WBPaper00049356 | enriched, WBPaper00061340
- trpa-1 (Ion transport domain-containing protein;Transient receptor potential cation channel subfamily A member 1 homolog): uncertain, WBPaper00029313
- mlt-10 (Molting protein mlt-10): WBPaper00026763; WBPaper00036066 | enriched, WBPaper00065841
- ltd-1 (Lim and transglutaminase domain protein ltd-1): WBPaper00005491 | enriched, WBPaper00065841
- cpz-1 (Cathepsin Z-1): WBPaper00006379
- kin-16 (Receptor-like tyrosine-protein kinase kin-16): WBPaper00001825
- slt-1 (Slit homolog 1 protein): uncertain, WBPaper00004900
- lon-2 (LONg): uncertain, WBPaper00029002
- unc-115 (Actin-binding lim zn-finger protein limatin involved in axon guidance): uncertain, WBPaper00003196
- nas-36 (Zinc metalloproteinase nas-36): WBPaper00024242
- nhr-17 (Nuclear Hormone Receptor family): uncertain, WBPaper00027076
- sur-5 (Acetoacetyl-CoA synthetase): WBPaper00003142
- ndg-4 (Nose resistant-to-fluoxetine protein N-terminal domain-containing protein): enriched, WBPaper00061340 | uncertain, WBPaper00003655
- nhr-25 (Nuclear hormone receptor family member nhr-25): enriched, WBPaper00061340; WBPaper00065841 | uncertain, WBPaper00004124
- dpy-7 (Cuticle collagen dpy-7): WBPaper00002736 | enriched, WBPaper00061340
- ceh-14 (LIM/homeobox protein ceh-14): WBPaper00004435
- nas-7 (Zinc metalloproteinase nas-7): enriched, WBPaper00065841 | uncertain, WBPaper00035910
- wrt-8 (Warthog protein 8 N-product): WBPaper00003717
- elt-3 (Transcription factor elt-3): WBPaper00003515 | enriched, WBPaper00061340
- unc-130 (Forkhead box protein unc-130): WBPaper00004379

Genes expressed here: WBPaper00032329 (20):
let-7 lin-4 mir-230 mir-235 mir-237 mir-238 mir-241 mir-35 mir-359 mir-41 mir-42 mir-44 mir-46 mir-47 mir-53 mir-71 mir-785 mir-788 mir-79 mir-84

Genes expressed here: enriched, WBPaper00061340; WBPaper00065841 (23):
aagr-4, acn-1, blmp-1, C01B10.11, C18D11.1, C26B9.3, cuti-1, F15B9.8, F44E2.4, H42K12.3, lact-8, let-4, let-653, lin-26, lpr-3, mlt-11, mua-3, noah-2, nsy-4, R03H10.2, sqt-3, sym-1, txdc-12.1

Genes expressed here: enriched, WBPaper00061340 (267):
B0205.4, pgm-2, dhs-8, fln-2, nhr-177, K11D12.11, swip-10, hxk-1, spc-1, pmt-2, nhr-93, Y58A7A.2, vab-3, tep-1, dpy-10, K08H2.7, magu-4, fkb-3, unc-52, nhr-34, acdh-12, F17C8.9, faxc-1, gst-20, T09F5.1,
acbp-3, rml-3, dpy-17, dhs-27, C24H10.3, Y42G9A.3, lgc-33, hum-4, col-76, B0280.17, dpy-3, K01B6.3, T28C6.8, fbn-1, dhhc-4, fbxb-101, mca-2, dsl-6, tbb-2, gly-6, dif-1, gpa-9, nlp-33, F16C3.2, R148.5,
nhr-221, ras-2, fasn-1, cest-24, kvs-2, acox-1.1, prx-14, pmp-2, cyp-42A1, klp-7, inx-5, W09D6.5, rml-4, srh-308, nhr-94, clec-196, nhr-152, hum-6, ugt-61, F25F8.1, let-805, gtnt-51, fbxb-87, frpr-19, cyp-34A1,
lfe-2, noah-1, prp-6, ptr-25, dhs-21, B0310.2, ctg-1, F31C3.6, K07E3.4, T24C12.3, F53F1.2, C09F9.2, str-32, bus-18, cpt-4, C47E12.13, F48D6.4, cest-33, F58H10.1, fig-1, K10D3.6, fbxa-46, F40A3.2, Y110A2AL.4, dao-3,
T19B10.5, clec-78, best-14, F36G3.1, Y54E5A.8, lron-8, C17G1.5, nipi-4, ret-1, cpt-5, F42A8.1, col-121, ctl-2, ugt-20, dlg-1, prx-6, nnt-1, prx-5, ncs-5, F55C9.5, T04G9.4, lact-5, mdss-1, mecr-2, Y41D4B.6,
R05D3.9, T25B9.1, daf-22, cal-5, Y87G2A.2, F23F1.4, ajm-1, dpy-14, fkb-7, nhr-23, cyp-13B1, C44C1.1, pat-12, srw-85, acsd-1, chw-1, W04H10.6, ncx-3, C29E4.15, alh-10, D1005.2, cpg-20, F57B9.1, cpg-24, B0410.3,
H41C03.1, wrt-10, B0365.9, nlp-31, gmap-1, prx-2, F21G4.1, C49C3.21, ceeh-1, lim-7, tbx-11, acs-14, kynu-1, srdf-2.2, dhs-4, cls-1, tag-273, Y65A5A.1, dpy-11, clc-5, Y47D9A.1, ugt-60, prx-3, nsph-1.2, C01H6.8,
dpy-2, asns-2, cyp-29A2, F14H8.8, T13C5.7, K08E5.5, hgo-1, C05C8.7, K01A2.5, C35E7.10, pcbd-1, T23E7.6, zig-3, K10B4.3, mup-4, Y51A2D.18, F21A9.1, ugt-25, inx-12, dhs-28, T05E12.8, dsl-3, cysl-2, ZK380.5, nhr-22,
Y77E11A.12, R12C12.5, nhr-28, dct-6, Y57G11C.31, T01D1.8, T19C4.1, Y45F10A.7, str-31, pah-1, acdh-11, hch-1, W02B3.7, inso-1, tmem-145, rml-5, nhr-263, C48E7.1, R10E11.6, K09G1.1, erp-44.2, maoc-1, ZK402.3, strm-1, Y6D1A.2,
Y73C8B.3, F57B1.5, F55C9.3, K11D12.7, ins-34, pdi-2, F58B6.1, qdpr-1, ins-33, txdc-12.2, ifb-1, fbxl-5, F55D12.2, F21A9.2, ham-2, hadb-1, ZK1240.3, ceh-45, F41E6.8, T14B4.5, lam-3, mstr-2, frm-7, far-3, T20B3.1,
inx-13, Y38H8A.1, vab-19, F53B3.5, glam-3, cyp-33A1, prx-12, gtnt-2, Y106G6D.8, ugt-58, cng-1, idh-1, T10C6.10, ifa-3, cutl-2, F37C4.4, hacl-1

Genes expressed here: enriched, WBPaper00065841 (296):
abch-1, abcx-1, abu-12, abu-13, acdh-6, acs-3, adt-1, agmo-1, atf-2, atf-8, B0393.5, B0403.5, bed-3, bli-1, bli-2, bli-6, bus-10, bus-24, bus-4, bus-5, C02E7.6, C02E7.7, C02F4.4, C05D9.4, C06E7.4,
C06G1.1, C07E3.10, C08G9.2, C11H1.5, C11H1.9, C15C6.1, C15F1.2, C16B8.2, C26F1.1, C30G12.4, C30H6.5, C34C12.6, C35A11.2, C35A5.11, C36B7.5, C39B5.5, C49H3.16, C52G5.2, cdh-3, ceh-30, ceh-43, che-14, clec-180, col-10, col-104,
col-105, col-107, col-109, col-110, col-111, col-113, col-115, col-117, col-12, col-120, col-125, col-13, col-130, col-133, col-138, col-14, col-144, col-145, col-154, col-155, col-156, col-157, col-161, col-162, col-166,
col-167, col-168, col-169, col-17, col-170, col-173, col-174, col-175, col-177, col-180, col-182, col-186, col-3, col-33, col-34, col-38, col-41, col-48, col-49, col-58, col-60, col-61, col-63, col-65, col-68,
col-69, col-71, col-73, col-77, col-79, col-88, col-89, col-90, col-91, col-97, cpg-22, cpg-23, cpg-7, cpn-2, cut-2, cutl-17, cutl-20, cutl-21, cutl-24, cutl-28, cutl-29, cutl-4, cutl-8, cutl-9, daf-6,
dbd-13, dbd-14, dbd-15, dbd-19, dbd-3, dbd-5, dbd-7, dbd-8, dbd-9, dex-1, dhs-16, dhs-5, dpy-13, dpy-31, dpy-4, dpy-5, dyf-4, E01G4.6, eat-20, elf-1, F01D5.6, F01G10.10, F10D11.6, F18E9.4, F32D8.7,
F33A8.7, F33D4.6, F36H1.11, F36H9.5, F39D8.3, F41F3.3, F46C8.8, F46G11.2, F53F1.4, F56B3.2, F56D3.1, F57F5.3, F57G12.2, F58E6.13, F59F5.7, fkb-4, fshr-1, gmap-3, grd-12, grd-16, grd-6, grh-1, grl-12, grl-15, grl-16,
grl-18, grl-5, grl-7, gtnt-16, H03E18.1, H10E21.4, H23N18.5, hhat-1, hil-7, hog-1, hpo-36, igcm-1, jud-4, K01D12.9, K02E11.10, K02G10.15, K03H9.3, K12G11.6, lgc-21, lgc-27, lin-42, lipl-6, lips-3, lips-7, lips-9,
lon-8, lpr-1, lpr-4, lpr-5, lpr-6, lpr-7, M03E7.2, M03F4.6, mab-7, mam-5, mam-8, mboa-1, mlt-9, mltn-13, nas-13, nas-30, nas-38, nlp-25, nlp-30, oac-46, paqr-3, phlp-2, phy-2, pqn-35, ptr-1,
ptr-10, ptr-15, ptr-16, ptr-17, ptr-18, ptr-2, ptr-4, pugs-4, R02E4.3, R05G9R.1, R07E3.6, R07E5.4, R08A2.5, R102.11, R12E2.14, R12E2.15, R12E2.7, R74.2, ram-2, ram-5, rig-4, rol-1, rol-6, rol-8, sem-2,
spi-1, spp-13, sqt-1, sqt-2, sru-27, subs-4, sups-1, suro-1, swt-5, T01B7.13, T06A4.3, T06D8.10, T06G6.6, T13C2.2, T16G1.2, T17H7.7, T19A5.3, T19B10.2, T19C3.2, T21C9.9, tag-297, W02F12.8, W06A11.1, W09G12.10, wrt-2,
wrt-6, wrt-9, Y102A11A.5, Y105E8A.13, Y18H1A.9, Y32G9B.1, Y38H6A.5, Y45F10D.14, Y46G5A.29, Y47D7A.13, Y47D7A.15, Y48G8AL.12, Y48G8AL.16, Y53F4B.27, Y54F10AM.6, Y71G12B.25, ZK1025.3, ZK154.1, ZK180.5, ZK180.6, ZK84.1

Identifier: WBbt:0004679
Parent terms: is a hypodermal cell; is a syncytium; part of anterior hypodermis
